# plasmacytoma

Organism: Danio rerio
Source: Alliance of Genome Resources disease annotations
Evidence codes: IEA electronic annotation

Any discrete, presumably solitary, mass of neoplastic PLASMA CELLS either in BONE MARROW or various extramedullary sites.

Associated genes (4):
- bcl2a (BCL2 apoptosis regulator a): implicated via orthology, IEA based on BCL2 (Hsa)
- robo1 (roundabout, axon guidance receptor, homolog 1 (Drosophila)): implicated via orthology, IEA based on ROBO1 (Hsa)
- il6 (interleukin 6 (interferon, beta 2)): implicated via orthology, IEA based on IL6 (Hsa)
- bcl2b (BCL2 apoptosis regulator b): implicated via orthology, IEA based on BCL2 (Hsa)

Identifier: DOID:3721
Synonyms: Plasma Cell Tumor; Plasma Cell Tumors; Plasmacytomas; Plasmocytoma; Plasmocytomas; solitary myeloma
Parent terms: is a lymphoproliferative syndrome; is a plasma cell neoplasm
